Organism: Homo sapiens
Source: HGNC gene groups

Members (3):
- CNN1
- CNN3
- CNN2

Gene group: Calponin family (CNN)
Calponins are cytoskeleton proteins that regulate actin-activated myosin motor functions in smooth muscle contraction and non-muscle cell motility during adhesion, migration, proliferation, phagocytosis, wound healing, inflammatory response and fibrotic tissue remodeling. Their highly conserved core structure consists of a calponin homology (CH) domain, two actin-binding motifs and three calponin-like (CLIK) repeats. The three vertebrate calponin isoforms are diverged in their C-terminal structures. References: PMID:37363722.
Identifier: HGNC group 3745
Parent terms: subgroup of Calponin/transgelin family
